Organism: Homo sapiens
Source: Probes & Drugs

Targets (7):
- ITGA5 (integrin subunit alpha 5): biochemical pActivity 8.11
- ITGAV (integrin subunit alpha V): biochemical pActivity 8.43
- ITGB3 (integrin subunit beta 3): biochemical pActivity 8.43
- ITGB8 (integrin subunit beta 8): biochemical pActivity 8.92
- ITGB6 (integrin subunit beta 6): biochemical pActivity 8.85
- ITGB5 (integrin subunit beta 5): biochemical pActivity 8.7
- ITGB1 (integrin subunit beta 1): biochemical pActivity 8.89

Compound: GLPG-0187
